Organism: Mus musculus
Source: Alliance of Genome Resources curated wild-type expression
Aspect: anatomical structure

Genes expressed here (1):
- Serpine2 (serine (or cysteine) peptidase inhibitor, clade E, member 2): (TS28, immunohistochemistry) PMID:8306878

Further genes annotated to more specific terms (153):
Aatk, Adam10, Adamts4, Aif1, Ankk1, Apc, App, Aqp4, Atp1b2, Atxn3, Axl, B3galt2, Bace1, Bcas1, C1ql1, C1ql3, Cacng4, Calb2, Capn5, Ccm2, Chl1, Clic4, Cnr1, Cntn2, Cntn5,
Cntnap4, Cspg4, Dagla, Dpy19l1, Dpysl2, Draxin, Efnb1, Epha3, Epha4, Epha5, Epha7, Ephb2, Eva1c, Fat3, Gabbr1, Gabra4, Gap43, Gfap, Gpr19, Gpr37, Grik5, Grn, Gstp1, Gstp2, Hdac1,
Klk6, Kmt5b, Krit1, L1cam, Lamp1, Lgr6, Lnx2, Lpar1, Lpar2, Lpar4, Lpar6, Lztr1, Map1b, Mapk1, Mapk3, Mapk8, Mapt, Mbp, Mecp2, Metrn, Mki67, Mobp, Myrf, Nefh, Nefm,
Neo1, Neurod6, Ngfr, Npc1, Nrp1, Nwd1, Olig1, Olig2, Opalin, Pacsin1, Pcna, Pdcd10, Pdgfra, Phactr1, Phactr3, Phactr4, Pip4k2a, Pld4, Plekha1, Plp1, Plppr5, Podxl, Ppard, Prickle1, Prkaa2,
Prkaca, Prkacb, Prkar1a, Prkar1b, Prkar2a, Prkar2b, Prom1, Prox1, Psap, Ptprd, Ptpro, Rab31, Rgma, Rgmb, Rgs3, Robo1, Robo2, Rspo1, Rtl1, Rtn1, Rtn2, Rtn3, Rtn4, Rtn4r, Rtn4rl1,
Rtn4rl2, Satb2, Sema4d, Sema4f, Sema5a, Slc12a2, Slc17a5, Slc1a2, Slc1a3, Slc29a4, Slc30a3, Slc6a9, Sox10, Sox8, Sstr1, Tead1, Tlr7, Tmem98, Tnk2, Trem2, Trf, Trip6, Trmt1l, Tubb3, Tyrobp,
Ulk4, Zeb2, Zfp488

Structure: intercerebral commissure
Identifier: EMAPA:35435
Parent terms: is a brain commissure; part of cerebral hemisphere white matter
Child terms with annotated genes: corpus callosum (153)
